microRNA set: FAM174A
Species: Homo sapiens
Database: miEAA, NPInter precursor

microRNAs (3):
hsa-mir-194-2, hsa-mir-411, hsa-mir-448
